Organism: Mus musculus
Source: miEAA, miRWalk GO mature

microRNAs (9):
mmu-miR-124-3p, mmu-miR-149-5p, mmu-miR-15a-5p, mmu-miR-17-5p, mmu-miR-181a-5p, mmu-miR-340-5p, mmu-miR-362-5p, mmu-miR-425-5p, mmu-miR-9-5p

microRNA set: GO0034625 fatty acid elongation monounsaturated fatty acid
